Organism: Homo sapiens
Source: ChEA3 tissue library, circulatory
Content: genes co-expressed with the factor in samples of this tissue

Co-expressed genes (300):
TM2D1, LUC7L2, ASB14, HNRNPH1, KCNB1, ALPK1, RP11-848G14.5, TCEANC2, ABHD12B, FAM185BP, CALB1, NEMP2, NPIPB5, MTERF1, OR2A9P, TLDC2, LINC00680, ZNF207, RP11-1023L17.1, ZNF439, SHPRH, ANKRD20A19P, NIBAN3, POLR2J2, AMT,
PSMG4, EXOSC3, PPM1B, SLC10A2, RP11-124L9.2, MTND6P5, RP11-1264N5.1, FCRL1, CYB5R4, AQP7, C12orf76, TTC34, IL16, DCHS2, TCF7, ATP5MC2P3, TRABD2A, WHAMMP2, TSHZ2, GPR18, AKR1B15, AL136097.1, SCG3, DMTF1, FMN1,
DLEU1, ANKRD20A3P, NPAP1, PARVG, NSUN5P1, MACROH2A1, ATG10, GOLGA2P5, UNC80, SULT1C5P, GADL1, TMPRSS4, OXNAD1, SIGLEC10, ATP6AP1L, TRAJ31, C11orf65, BCL2, KLF8, CDHR3, TPCN2, DNAJC24, MED28, MAK, RP11-203I2.2,
TIGD1, N4BP2L2, HELB, SRSF10, MRE11, NPIPB4, TRAJ36, COA1, ATXN3, RP11-632K20.7, BMS1P1, SLC5A12, RP11-308D16.2, DDI1, CCDC125, CRLF3, PNISR, TSPYL6, B4GALNT2, OLA1P3, NKTR, GPSM2, RP11-755J8.1, GOLGA2P11, ZNF37BP,
TRAJ21, BMS1P17, MPV17L, GPR160, ARL17B, TRAJ38, RASGRP2, CSTPP1, TRAJ6, RBM28, RNF113B, IKZF3, ZNF549, ZPBP2, APOBR, BTNL9, CCDC171, NME9, UBE3D, IKZF1, RP11-22B10.3, KIAA0825, CCDC30, ETS1, ANKRD20A5P,
PHC3, SYNE2, BORCS5, GHR, PFN1P2, TRAJ16, ATM, IGFL4, CES3, ZNF154, FHIT, ERVW-1, MRPS5, RAB11FIP4, SREK1, DPRXP3, PRR4, RPGR, ZNF700, DENND2D, RNF138P1, DYNAP, CAPS2, SBSPON, KYNU,
AP000347.2, VNN3P, SPDYE10, ROCK1, TMC2, SLC19A3, FYB1, ZBTB37, ACSM2B, ADH4, SERPINA10, IPCEF1, AC008072.1, SLC2A11, CD3E, GRIN2B, CHRM5, KDM7A, HIBCH, TRAJ40, TXK, FKBP5, ICA1L, NHLRC3, ZBTB25,
GTF2IP20, PDSS1P1, ADH1B, TRAJ33, TRAJ3, KANSL1, CLMN, FGD2, TVP23C, KLRD1, DRC8, RP11-241F15.3, HNRNPA2B1, COA5, ZNF562, SCART1, TAS2R64P, C2orf81, CCDC88B, RP11-484L7.2, RP11-124L9.1, ZFP14, ALG13, GLUL, SMAD2,
PDE6A, POU5F2, RP11-169L17.3, TRAV27, ACSM2A, TSEN2, CFAP92, GVINP1, LSP1, ZNF225, MCM9, ZNG1A, RP11-9J18.1, WASH5P, GABRP, CLLU1, PDXDC2P, TRAJ42, CHORDC1, MTRFR, ZNF233, CROCCP3, TEX9, LINC02898, POLR1HASP,
LCN15, WTIP, SMG1, STK33, MTND5P5, RP11-646I6.3, FNDC9, RP4-673D20.5, SPDYE5, MTCO1P1, GLB1L3, KLKP1, CD37, PARP11, TRAJ23, ITK, POLR2J3, RCAN3, SMG1P7, ANKLE1, SLC35E3, IGSF5, LRRN2, ZNF19, L2HGDH,
ATXN7, TRAJ17, TRAJ19, RP11-74M13.4, TRAJ44, RP11-452D2.2, TRAJ13, SPDYE16, KCTD9P1, CFAP70, RP11-380G5.3, JAK3, HLA-DPB2, B3GAT1, LRRC37A2, ZNF445, FBXO3, CREBZF, GRK3, DNAH6, ANKRD20A8P, EFCAB13, L3MBTL1, SLC71A3P, CSF3R,
ZNF670-ZNF695, ARL17A, TMEM229B, PPP5D1P, RP11-153M7.3, RPL18P10, LEF1, PGBD2, CLSTN2, CC2D2B, CBR4, DHODH, HNRNPA1P54, CTD-2311M21.2, RP11-504P24.3, DHFR2, C15orf40, PTGR2, INO80D, CECR7, SPATA6, MFSD6, RBMS3, GALR1, NPIPB9

Transcription factor: MTERF4 (mitochondrial transcription termination factor 4)
